GO term: cis-stilbene-oxide hydrolase activity
Species: Drosophila melanogaster
Database: Gene Ontology annotations
Description: Catalysis of the reaction: cis-stilbene oxide + H2O = (+)-(1R,2R)-1,2-diphenylethane-1,2-diol.
Identifier: GO:0033961
Parent terms: is a epoxide hydrolase activity
Aspect: molecular function
Evidence codes: IEA electronic annotation

Genes annotated directly (3):
- Jheh1 (Juvenile hormone epoxide hydrolase 1): enables, IEA
- Jheh2 (Juvenile hormone epoxide hydrolase 2): enables, IEA
- Jheh3 (Juvenile hormone epoxide hydrolase 3): enables, IEA
